translational termination
Homo sapiens, Harmonizome dataset GO Biological Process Annotations 2015

The process resulting in the release of a polypeptide chain from the ribosome, usually in response to a termination codon (UAA, UAG, or UGA in the universal genetic code). (Gene Ontology, GO_0006415)

Link: http://amigo.geneontology.org/amigo/term/GO:0006415
Set type: biological process

Genes (167):
UBA52 RPS3A MRPS35 MRPS27 MRPL33 MRRF RPL35 MRPL30 MRPL22 MRPL3 MRPL11 RPS4Y1 MRPS7 ETF1 RPS19 RPL32 MRPS33 RPS27 RPL24 RPL15 MRPL12 MRPL35 RPL23 RPL13A MRPL52
RPL29 MRPS21 MRPL19 GSPT2 RPS7 RPL38 RPL5 RPS17 MRPL17 MRPL14 GSPT1 MRPL47 RPL26 RPL10A GADD45GIP1 MRPL46 RPL36 RPS13 MRPS31 RPL18A RPS21 MRPS5 RPL3L MRPL16 MRPL39
MRPL4 RPLP2 MRPS17 MRPS18B MRPL1 PTCD3 MRPL38 RPS4X GFM2 MRPL42 RPS12 MRPS15 RPL30 MRPL50 RPL11 RPL36A RPS28 MRPL40 MRPL53 MRPL28 MRPL55 RPL3 RPS6 MRPS26 RPSA
MRPS9 RPL14 RPL9 RPS15 MRPL58 RPL13 MRPS30 RPL34 MRPL51 MRPL49 MRPS18C CHCHD1 RPL22 RPS5 RPS15A RPL4 MRPS34 MRPL37 MRPL43 MRPL15 RPL37 MRPS18A MRPL24 MRPL2 MRPL44
RPLP1 MRPL32 MRPL13 RPS24 RPS11 MRPL10 RPL23A MRPS16 RPL35A MRPL21 RPL7A MTRF1 RPS10 RPL6 MRPS23 MRPL18 DAP3 RPL21 MRPS6 RPL26L1 RPS25 RPL41 RPL28 MTRF1L MRPS22
MRPS11 RPLP0 MRPS24 RPS2 RPL19 RPS8 MRPS28 MTRFR RPS16 MRPS25 MRPL41 MRPL9 MRPL48 MRPL36 MRPS14 AURKAIP1 MRPS12 RPL10 RPL27 RPL37A MRPL54 MRPL34 MRPL20 RPL8 RPL7
RPL12 RPS27A RPS3 RPS29 KGD4 MRPL27 RPL39 RPS23 RPS14 MRPL23 RPS20 RPS18 RPS9 RPL31 MRPS10 RPL27A RPL18
